Relations of Homo sapiens CEP104 in curated interaction databases, through Pathway Commons

CEP104 interacts with ADSL (IntAct/BioGRID) [PMID 26638075]; AHCY (IntAct/BioGRID) [PMID 26638075]; ALMS1 (IntAct/BioGRID) [PMID 26638075]; AP4E1 (IntAct/BioGRID) [PMID 26638075]; AP4S1 (IntAct/BioGRID) [PMID 26638075]; APBB1 (IntAct/BioGRID) [PMID 26638075]; ARPC3 (IntAct/BioGRID) [PMID 26638075]; CACYBP (IntAct/BioGRID) [PMID 26638075]; CALM1 (BioGRID) [PMID 26638075]; CALM2 (IntAct/BioGRID) [PMID 26638075]; CALM3 (BioGRID) [PMID 26638075]; CAMSAP1 (IntAct/BioGRID) [PMID 26638075]; CAMSAP2 (IntAct/BioGRID) [PMID 26638075, 34079125]; CC2D1A (IntAct/BioGRID) [PMID 26638075]; CCDC138 (IntAct/BioGRID) [PMID 26638075]; CCDC66 (IntAct/BioGRID) [PMID 26638075]; CCP110 (IntAct/BioGRID) [PMID 26638075]; CDC37 (IntAct/BioGRID) [PMID 26638075]; CEP131 (IntAct/BioGRID) [PMID 26638075]; CEP162 (IntAct/BioGRID) [PMID 26638075]; CEP170 (IntAct/BioGRID) [PMID 26638075]; CEP290 (IntAct/BioGRID) [PMID 26638075]; CEP350 (IntAct/BioGRID) [PMID 26638075]; CEP76 (IntAct/BioGRID) [PMID 26638075]; CEP97 (IntAct/BioGRID) [PMID 26638075].
CEP104 interacts with CFAP410 (IntAct/BioGRID) [PMID 26638075]; CIP2A (IntAct/BioGRID) [PMID 26638075]; CKAP2 (IntAct/BioGRID) [PMID 26638075]; CSPP1 (IntAct/BioGRID) [PMID 26638075]; DAPK3 (IntAct/BioGRID) [PMID 26638075]; DLG5 (IntAct/BioGRID) [PMID 26638075]; EGFR (BioGRID) [PMID 28065597]; ERC1 (IntAct/BioGRID) [PMID 26638075]; GPATCH1 (IntAct/BioGRID) [PMID 26638075]; GRM5 (IntAct/BioGRID) [PMID 26638075]; HAUS3 (IntAct/BioGRID) [PMID 26638075]; HAUS6 (IntAct/BioGRID) [PMID 26638075]; HAUS7 (IntAct/BioGRID) [PMID 26638075]; HAUS8 (IntAct/BioGRID) [PMID 26638075]; HERC2 (IntAct/BioGRID) [PMID 26638075]; HRAS (IntAct/BioGRID) [PMID 30194290]; HSPH1 (IntAct/BioGRID) [PMID 26638075]; IRAK1 (IntAct/BioGRID) [PMID 26638075]; KIAA1671 (IntAct/BioGRID) [PMID 26638075]; KIF14 (IntAct/BioGRID) [PMID 26638075]; KRAS (IntAct/BioGRID) [PMID 30194290]; LRRC49 (IntAct/BioGRID) [PMID 26638075]; LUZP1 (IntAct/BioGRID) [PMID 26638075]; MAP7D3 (IntAct/BioGRID) [PMID 26638075]; MAPRE1 (IntAct/BioGRID) [PMID 26638075].
CEP104 interacts with MAPRE2 (IntAct/BioGRID) [PMID 26638075]; MAPRE3 (BioGRID) [PMID 34079125]; MB21D2 (IntAct/BioGRID) [PMID 26638075]; MPHOSPH9 (IntAct/BioGRID) [PMID 26638075]; MTUS1 (IntAct/BioGRID) [PMID 26638075]; NEDD1 (IntAct/BioGRID) [PMID 26638075]; NEK1 (IntAct/BioGRID) [PMID 26638075]; NME7 (IntAct/BioGRID) [PMID 26638075]; NR2F6 (IntAct) [PMID 20195357]; NRAS (IntAct/BioGRID) [PMID 30194290]; NUDCD2 (IntAct/BioGRID) [PMID 26638075]; NUDCD3 (IntAct/BioGRID) [PMID 26638075]; OFD1 (IntAct/BioGRID) [PMID 26638075]; P4HB (IntAct/BioGRID) [PMID 26638075]; PCM1 (IntAct/BioGRID) [PMID 26638075]; PLK1 (IntAct/BioGRID) [PMID 26638075]; PPP1R13B (IntAct/BioGRID) [PMID 30021884]; RET (BioGRID) [PMID 26638075]; RPAP3 (IntAct/BioGRID) [PMID 26638075]; RRBP1 (IntAct/BioGRID) [PMID 30021884]; SF1 (IntAct) [PMID 26420826]; SKA3 (IntAct/BioGRID) [PMID 26638075]; SSX2IP (IntAct/BioGRID) [PMID 26638075]; SUGT1 (IntAct/BioGRID) [PMID 26638075]; TCHP (IntAct/BioGRID) [PMID 26638075].
CEP104 interacts with TJP1 (IntAct/BioGRID) [PMID 26638075]; TNRC6B (IntAct/BioGRID) [PMID 26638075]; TOGARAM1 (IntAct/BioGRID) [PMID 26638075]; TP53BP2 (IntAct/BioGRID) [PMID 26638075]; TRIM36 (BioGRID) [PMID 34079125]; UPF1 (IntAct/BioGRID) [PMID 26638075]; UXT (IntAct/BioGRID) [PMID 26638075]; VIRMA (BioGRID) [PMID 29507755]; VSIG8 (BioGRID) [PMID 33961781]; WDR83 (IntAct/BioGRID) [PMID 26638075]; XRN1 (IntAct/BioGRID) [PMID 26638075].